microRNA set: UCAUUUA
Species: Homo sapiens
Database: miEAA, miRBase Seed family mature

microRNAs (1):
hsa-miR-5696
